Organism: Homo sapiens
Source: DisGeNET, curated associations
Class: Disease or Syndrome

Associated genes (110):
- NR3C2 (nuclear receptor subfamily 3 group C member 2): score 0.31; CTD; 2 papers
- NOS2 (nitric oxide synthase 2): score 0.31; CTD; 1 papers
- NOS3 (nitric oxide synthase 3): score 0.31; CTD; 2 papers
- ACACA (acetyl-CoA carboxylase alpha): score 0.30; CTD; 1 papers
- ACADS (acyl-CoA dehydrogenase short chain): score 0.30; CTD; 1 papers
- ACLY (ATP citrate lyase): score 0.30; CTD; 1 papers
- ADRA2C (adrenoceptor alpha 2C): score 0.30; CTD; 1 papers
- ADRB1 (adrenoceptor beta 1): score 0.30; CTD; 5 papers
- ADRB3 (adrenoceptor beta 3): score 0.30; CTD; 2 papers
- GRK2 (G protein-coupled receptor kinase 2): score 0.30; CTD; 1 papers
- AGT (angiotensinogen): score 0.30; CTD; 3 papers
- AGTR1 (angiotensin II receptor type 1): score 0.30; CTD; 3 papers
- ALB (albumin): score 0.30; CTD; 1 papers
- APCS (amyloid P component, serum): score 0.30; CTD; 1 papers
- APOC1 (apolipoprotein C1): score 0.30; CTD; 1 papers
- ATP1A3 (ATPase Na+/K+ transporting subunit alpha 3): score 0.30; CTD; 1 papers
- ATP2A1 (ATPase sarcoplasmic/endoplasmic reticulum Ca2+ transporting 1): score 0.30; CTD; 1 papers
- ATP2A2 (ATPase sarcoplasmic/endoplasmic reticulum Ca2+ transporting 2): score 0.30; CTD; 1 papers
- AVP (arginine vasopressin): score 0.30; CTD; 1 papers
- AVPR2 (arginine vasopressin receptor 2): score 0.30; CTD; 1 papers
- CAT (catalase): score 0.30; CTD; 1 papers
- CIDEA (cell death inducing DFFA like effector a): score 0.30; CTD; 1 papers
- CRP (C-reactive protein): score 0.30; CTD; 1 papers
- CS (citrate synthase): score 0.30; CTD; 1 papers
- CSF2 (colony stimulating factor 2): score 0.30; CTD; 1 papers
- CSF3 (colony stimulating factor 3): score 0.30; CTD; 1 papers
- CCN2 (cellular communication network factor 2): score 0.30; CTD; 1 papers
- CYBB (cytochrome b-245 beta chain): score 0.30; CTD; 1 papers
- ACE (angiotensin I converting enzyme): score 0.30; CTD; 1 papers
- CFD (complement factor D): score 0.30; CTD; 1 papers
- EDN1 (endothelin 1): score 0.30; CTD; 7 papers
- EDNRA (endothelin receptor type A): score 0.30; CTD; 1 papers
- EDNRB (endothelin receptor type B): score 0.30; CTD; 1 papers
- EPHX2 (epoxide hydrolase 2): score 0.30; CTD; 1 papers
- FASN (fatty acid synthase): score 0.30; CTD; 1 papers
- GATM (glycine amidinotransferase): score 0.30; CTD; 1 papers
- GCG (glucagon): score 0.30; CTD; 1 papers
- MSTN (myostatin): score 0.30; CTD; 1 papers
- GPX4 (glutathione peroxidase 4): score 0.30; CTD; 1 papers
- CXCL2 (C-X-C motif chemokine ligand 2): score 0.30; CTD; 1 papers
- GSK3B (glycogen synthase kinase 3 beta): score 0.30; CTD; 1 papers
- NRG1 (neuregulin 1): score 0.30; CTD; 1 papers
- HIF1A (hypoxia inducible factor 1 subunit alpha): score 0.30; CTD; 1 papers
- HMOX1 (heme oxygenase 1): score 0.30; CTD; 1 papers
- HSPB1 (heat shock protein family B (small) member 1): score 0.30; CTD; 1 papers
- HTR2B (5-hydroxytryptamine receptor 2B): score 0.30; CTD; 1 papers
- IFNG (interferon gamma): score 0.30; CTD; 2 papers
- IL1B (interleukin 1 beta): score 0.30; CTD; 1 papers
- IL6 (interleukin 6): score 0.30; CTD; 2 papers
- CXCL8 (C-X-C motif chemokine ligand 8): score 0.30; CTD; 1 papers
- INS (insulin): score 0.30; CTD; 1 papers
- ITGB1 (integrin subunit beta 1): score 0.30; CTD; 1 papers
- NFE2L2 (NFE2 like bZIP transcription factor 2): score 0.30; CTD; 1 papers
- NPPA (natriuretic peptide A): score 0.30; CTD; 4 papers
- NPPB (natriuretic peptide B): score 0.30; CTD; 13 papers
- NPR1 (natriuretic peptide receptor 1): score 0.30; CTD; 1 papers
- OLR1 (oxidized low density lipoprotein receptor 1): score 0.30; CTD; 1 papers
- PEBP1 (phosphatidylethanolamine binding protein 1): score 0.30; CTD; 1 papers
- SERPINE1 (serpin family E member 1): score 0.30; CTD; 1 papers
- PCK1 (phosphoenolpyruvate carboxykinase 1): score 0.30; CTD; 1 papers
- PDGFRA (platelet derived growth factor receptor alpha): score 0.30; CTD; 1 papers
- PDPK1 (3-phosphoinositide dependent protein kinase 1): score 0.30; CTD; 1 papers
- PIK3CG (phosphatidylinositol-4,5-bisphosphate 3-kinase catalytic subunit gamma): score 0.30; CTD; 1 papers
- PLAT (plasminogen activator, tissue type): score 0.30; CTD; 1 papers
- POMC (proopiomelanocortin): score 0.30; CTD; 2 papers
- PON1 (paraoxonase 1): score 0.30; CTD; 1 papers
- PPARG (peroxisome proliferator activated receptor gamma): score 0.30; CTD; 1 papers
- PPP1R1A (protein phosphatase 1 regulatory inhibitor subunit 1A): score 0.30; CTD; 1 papers
- PRKAR2B (protein kinase cAMP-dependent type II regulatory subunit beta): score 0.30; CTD; 1 papers
- MAP2K7 (mitogen-activated protein kinase kinase 7): score 0.30; CTD; 1 papers
- PRL (prolactin): score 0.30; CTD; 1 papers
- PTH (parathyroid hormone): score 0.30; CTD; 1 papers
- PTGS1 (prostaglandin-endoperoxide synthase 1): score 0.30; CTD; 1 papers
- PTGS2 (prostaglandin-endoperoxide synthase 2): score 0.30; CTD; 1 papers
- RAC1 (Rac family small GTPase 1): score 0.30; CTD; 1 papers
- RBP4 (retinol binding protein 4): score 0.30; CTD; 1 papers
- REN (renin): score 0.30; CTD; 3 papers
- CCL2 (C-C motif chemokine ligand 2): score 0.30; CTD; 1 papers
- SLC9A1 (solute carrier family 9 member A1): score 0.30; CTD; 1 papers
- SOD1 (superoxide dismutase 1): score 0.30; CTD; 1 papers
- SOD2 (superoxide dismutase 2): score 0.30; CTD; 5 papers
- SOD3 (superoxide dismutase 3): score 0.30; CTD; 1 papers
- SOX4 (SRY-box transcription factor 4): score 0.30; CTD; 1 papers
- TLR2 (toll like receptor 2): score 0.30; CTD; 1 papers
- TNF (tumor necrosis factor): score 0.30; CTD; 5 papers
- TNFRSF1A (TNF receptor superfamily member 1A): score 0.30; CTD; 1 papers
- TNNT2 (troponin T2, cardiac type): score 0.30; CTD; 2 papers
- UCP1 (uncoupling protein 1): score 0.30; CTD; 1 papers
- VEGFA (vascular endothelial growth factor A): score 0.30; CTD; 2 papers
- VWF (von Willebrand factor): score 0.30; CTD; 1 papers
- XDH (xanthine dehydrogenase): score 0.30; CTD; 1 papers
- NRIP1 (nuclear receptor interacting protein 1): score 0.30; CTD; 1 papers
- ADIPOQ (adiponectin, C1Q and collagen domain containing): score 0.30; CTD; 2 papers
- HAND2 (heart and neural crest derivatives expressed 2): score 0.30; CTD; 1 papers
- ROCK2 (Rho associated coiled-coil containing protein kinase 2): score 0.30; CTD; 1 papers
- GDF15 (growth differentiation factor 15): score 0.30; CTD; 1 papers
- FBLN5 (fibulin 5): score 0.30; CTD; 1 papers
- PPARGC1A (PPARG coactivator 1 alpha): score 0.30; CTD; 2 papers
- DSTN (destrin, actin depolymerizing factor): score 0.30; CTD; 1 papers
- SIRT1 (sirtuin 1): score 0.30; CTD; 1 papers
- BAMBI (BMP and activin membrane bound inhibitor): score 0.30; CTD; 1 papers
- NOX1 (NADPH oxidase 1): score 0.30; CTD; 1 papers
- NOX4 (NADPH oxidase 4): score 0.30; CTD; 1 papers
- GHRL (ghrelin and obestatin prepropeptide): score 0.30; CTD; 1 papers
- RETN (resistin): score 0.30; CTD; 1 papers
- TBX20 (T-box transcription factor 20): score 0.30; CTD; 1 papers
- ELOVL6 (ELOVL fatty acid elongase 6): score 0.30; CTD; 1 papers
- FIP1L1 (factor interacting with PAPOLA and CPSF1): score 0.30; CTD; 1 papers
- KAT8 (lysine acetyltransferase 8): score 0.30; CTD; 1 papers
- UCN2 (urocortin 2): score 0.30; CTD; 1 papers

Disease: Left-Sided Heart Failure
UMLS: C0023212
